Set: Bone Marrow Suppression
Species: Homo sapiens
Database: Enrichr library DisGeNET
Set type: genes associated with a disease
Resource: https://www.disgenet.org

Genes (10):
CHPT1, DHDDS, FLT3, IFNA1, IFNA13, IL6ST, PAEP, TG, THPO, TPMT
